Organism: Homo sapiens
Source: Harmonizome dataset HMDB Metabolites of Enzymes
Set type: metabolite
Association: protein-metabolite associations by manual literature curation
Measurement: association by literature curation

Genes (18):
- UGT1A8 (UDP glucuronosyltransferase family 1 member A8)
- UGT2B10 (UDP glucuronosyltransferase family 2 member B10)
- UGT1A1 (UDP glucuronosyltransferase family 1 member A1)
- UGT1A6 (UDP glucuronosyltransferase family 1 member A6)
- UGT1A3 (UDP glucuronosyltransferase family 1 member A3)
- UGT2B28 (UDP glucuronosyltransferase family 2 member B28)
- UGT1A5 (UDP glucuronosyltransferase family 1 member A5)
- UGT2B11 (UDP glucuronosyltransferase family 2 member B11)
- UGT1A7 (UDP glucuronosyltransferase family 1 member A7)
- UGT2A1 (UDP glucuronosyltransferase family 2 member A1 complex locus)
- UGT1A4 (UDP glucuronosyltransferase family 1 member A4)
- UGT1A9 (UDP glucuronosyltransferase family 1 member A9)
- UGT2B17 (UDP glucuronosyltransferase family 2 member B17)
- UGT2B15 (UDP glucuronosyltransferase family 2 member B15)
- UGT2B4 (UDP glucuronosyltransferase family 2 member B4)
- UGT2B7 (UDP glucuronosyltransferase family 2 member B7)
- UGT2A3 (UDP glucuronosyltransferase family 2 member A3)
- UGT1A10 (UDP glucuronosyltransferase family 1 member A10)

Gene set: 4-(Methylnitrosamino)-1-(3-pyridyl)-1-butanol glucuronide
A glucosiduronic acid that has formula C16H23N3O8. (Chemical Entities of Biological Interest Ontology, CHEBI_82591)
Link: http://www.hmdb.ca/metabolites/HMDB60383
